Gene set: GOBP_TRANSCRIPTION_PAUSING_BY_RNA_POLYMERASE_II
Species: Mus musculus
Database: MSigDB 2026.2.Mm, GO biological process
Description: transcription pausing by RNA polymerase II
Exact source: GO:0160239

Members (11):
Cdk7, Nelfe, Nelfa, Supt4a, Sirt6, Cdk9, Supt5, Nelfb, Parp1, Nelfcd, Supt4b
